Organism: Rattus norvegicus
Source: Rat Genome Database disease ontology annotations
Evidence codes: ISO sequence orthology; ISS sequence or structural similarity

Genes annotated directly (6):
- Acta1 (actin, alpha 1, skeletal muscle): ISO from ClinVar PMID:27854218
- Hmgcs1 (3-hydroxy-3-methylglutaryl-CoA synthase 1): ISO from ClinVar PMID:25741868
- Ryr1 (ryanodine receptor 1): ISO from ClinVar PMID:17033962
- Elac2 (elaC ribonuclease Z 2): ISO from ClinVar PMID:28492532
- Selenon (selenoprotein N): ISO from CTD; ISO from OMIM; ISO from ClinVar PMID:11528383; 2 more
- Ttn (titin): ISO from ClinVar PMID:25741868

Disease: rigid spine muscular dystrophy 1
A congenital muscular dystrophy characterized by intrasarcoplasmic aggregates of desmin resulting in spinal rigidity, abnormal posture (limitation of neck and trunk flexure), progressive scoliosis of the spine, early marked cervico-axial muscle weakness with relatively preserved strength and function of the extremities and progressive respiratory insufficiency that has material basis in homozygous or compound heterozygous mutation in the SEPN1 gene on chromosome 1p36.
Identifier: DOID:0110633
Synonyms: classic MMD; classic multiminicore disease; classic multiminicore myopathy; CMYP3; congenital muscular dystrophy, merosin positive with early spine rigidity; congenital muscular dystrophy with rigid spine
Parent terms: is a congenital muscular dystrophy; is a autosomal recessive disease; is a scoliosis
